Disease: Salivary Gland Neoplasms
Species: Mus musculus
Database: Rat Genome Database disease ontology annotations
Description: Tumors or cancer of the SALIVARY GLANDS.
Identifier: DOID:9003216
Synonyms: Salivary Gland Neoplasm
Parent terms: is a salivary gland disease; is a Mouth Neoplasms
Child terms with annotated genes: pleomorphic adenoma (1); salivary gland cancer (7)
Evidence codes: IMP mutant phenotype; ISO sequence orthology

Genes annotated directly (48):
- Pdzk1 (PDZ domain containing 1): ISO from CTD PMID:16762588
- Espl1 (extra spindle pole bodies 1, separase): ISO from CTD PMID:16762588
- Aqp1 (aquaporin 1): ISO from CTD PMID:16762588
- Vcan (versican): ISO from CTD PMID:16762588
- En1 (engrailed 1): ISO from CTD PMID:16762588
- Krt15 (keratin 15): ISO from CTD PMID:16762588
- Krt5 (keratin 5): ISO from CTD PMID:16762588
- Fgf8 (fibroblast growth factor 8): IMP PMID:9840935
- Isyna1 (myo-inositol 1-phosphate synthase A1): ISO from CTD PMID:16762588
- Dapk1 (death associated protein kinase 1): ISO from CTD PMID:16762588
- Prkd1 (protein kinase D1): ISO from CTD PMID:25240283
- Xrcc1 (X-ray repair complementing 1): severity, ISO PMID:33202356
- Mier2 (MIER family member 2): ISO from CTD PMID:16762588
- Cdh1 (cadherin 1): ISO from CTD PMID:17520682
- Sox4 (SRY (sex determining region Y)-box 4): ISO from CTD PMID:16762588
- Slc24a3 (solute carrier family 24 (sodium/potassium/calcium exchanger), member 3): ISO from CTD PMID:16762588
- Gas6 (growth arrest specific 6): ISO from CTD PMID:16762588
- Son (Son DNA binding protein): ISO from CTD PMID:16762588
- Cdkn1a (cyclin dependent kinase inhibitor 1A): onset, IMP PMID:11103935
- Top2a (topoisomerase (DNA) II alpha): ISO from CTD PMID:16762588
- Aspm (abnormal spindle microtubule assembly): ISO from CTD PMID:16762588
- Gucy1a1 (guanylate cyclase 1, soluble, alpha 1): ISO from CTD PMID:16762588
- Pygb (brain glycogen phosphorylase): ISO from CTD PMID:16762588
- Efhd1 (EF hand domain containing 1): ISO from CTD PMID:16762588
- Homer3 (homer scaffolding protein 3): ISO from CTD PMID:16762588
- Gins2 (GINS complex subunit 2): ISO from CTD PMID:16762588
- Wnt5b (WNT family member 5B): ISO from CTD PMID:16762588
- St3gal4 (ST3 beta-galactoside alpha-2,3-sialyltransferase 4): ISO from CTD PMID:16762588
- Chaf1b (chromatin assembly factor 1, subunit B): disease progression, ISO PMID:21109952
- Ccnd1 (cyclin D1): ISO from CTD PMID:16762588
- Pcsk1n (proprotein convertase subtilisin/kexin type 1 inhibitor): ISO from CTD PMID:16762588
- Itgb4 (integrin beta 4): ISO from CTD PMID:16762588
- Jag1 (jagged 1): ISO from CTD PMID:16762588
- Serpinf1 (serine (or cysteine) peptidase inhibitor, clade F, member 1): ISO from CTD PMID:16762588
- Dtl (denticleless E3 ubiquitin protein ligase): ISO from CTD PMID:16762588
- Mlc1 (megalencephalic leukoencephalopathy with subcortical cysts 1 homolog (human)): ISO from CTD PMID:16762588
- Neto2 (neuropilin (NRP) and tolloid (TLL)-like 2): ISO from CTD PMID:16762588
- Fat1 (FAT atypical cadherin 1): ISO from CTD PMID:16762588
- Gas2 (growth arrest specific 2): ISO from CTD PMID:16762588
- Sox11 (SRY (sex determining region Y)-box 11): ISO from CTD PMID:16762588
- Fanca (Fanconi anemia, complementation group A): ISO from CTD PMID:16762588
- Mark2 (MAP/microtubule affinity regulating kinase 2): ISO from CTD PMID:16762588
- Anxa7 (annexin A7): ISO PMID:17708571
- Irx4 (Iroquois homeobox 4): ISO from CTD PMID:16762588
- Igfbp2 (insulin-like growth factor binding protein 2): ISO from CTD PMID:16762588
- Marcks (myristoylated alanine rich protein kinase C substrate): ISO from CTD PMID:16762588
- Rbfox2 (RNA binding protein, fox-1 homolog (C. elegans) 2): ISO from CTD PMID:16762588
- Bcl11a (BCL11 transcription factor A): ISO from CTD PMID:16762588

Further genes annotated to more specific terms (8):
- Gon4l (gon-4 like)
- Kdr (kinase insert domain protein receptor)
- Mir155 (microRNA 155)
- Mtus1 (mitochondrial tumor suppressor 1)
- Pik3r1 (phosphoinositide-3-kinase regulatory subunit 1)
- Plag1 (pleiomorphic adenoma gene 1)
- Ptgs1 (prostaglandin-endoperoxide synthase 1)
- Uchl1 (ubiquitin carboxy-terminal hydrolase L1)
